Organism: Bos taurus
Source: Gene Ontology annotations
Aspect: biological process
Evidence codes: IBA biological aspect of ancestor

Genes annotated directly (1):
- PSAP (prosaposin): involved in, IBA

GO term: prostate gland growth
The increase in size or mass of the prostate gland where the increase in size or mass has the specific outcome of the progression of the gland, from its formation to its mature state.
Identifier: GO:0060736
Parent terms: is a developmental process involved in reproduction; is a organ growth; part of prostate gland development
